# NCI-H441

Organism: Homo sapiens
Source: Harmonizome dataset COSMIC Cell Line Gene CNV Profiles
Set type: cell line
Association: gene-cell line associations by copy number variation of gene across cell lines
Measurement: copy number variation by microarray

High copy number (289):
GPX3, CCDC69, ZNF300P1, TNIP1, ANXA6, CD109, CEP68, FLJ16124, LOC339807, ACTR2, SERTAD2, SLC1A4, IFT20, PPY2P, RAB1A, SPRED2, TMEM97, TBK1, KRT18P55, LOC400958, SEBOX, MIR548Z, TNFAIP1, MIR4723, GNS,
NLK, PRELID2, SLC46A1, VMA12, MIR548C, PYY2, RASSF3, POLDIP2, GRXCR2, SARM1, VTN, LARS1, NEK8, RPL23A, PROCA1, SLC13A2, TLCD1, TRAF4, RAB34, LINC00662, SNORD42B, PLAC8L1, SNORD4A, BLTP2, PIPOX,
SNORD42A, SNORD4B, MYO18A, SH3RF2, HYAL4, SPAG5, SLC13A1, ERAL1, MIR451B, SPAG5-AS1, TAS2R16, RSKR, POT1, SPTLC3, NDUFA5, SDF2, FLOT2, FOXN1, MIR4732, LMOD2, PIGS, MIR451A, MIR144, ALDOC, TMEM229A,
HYAL6P, WASL, LOC154872, UNC119, DHRS13, IQUB, ASB15, SUPT6H, SEZ6, FAM222B, ISM1-AS1, SPAM1, ISM1, SYDE2, LAMB1, GPR37, RNF148, PHF12, LAMB4, NRCAM, PNPLA8, THAP5, RNF133, DLD, FEZF1-AS1,
PTPRZ1, FEZF1, TASP1, CADPS2, COG5, MYO7A, SLC26A5, DNAJC2, GPR22, SLC26A4, WNT16, BCAP29, SLC26A3, FAM3C, PSMC2, PMPCB, ORC5, HBP1, DNAJB9, DUS4L, RELN, SLC26A4-AS1, CBLL1, CCDC71L, PIK3CG,
LINC02903, LHFPL3, PRKAR2B, EIF3IP1, GPR85, ING3, TENM4, TSPAN12, SAMTOR, TMEM168, CPED1, LSMEM1, GDPD4, ZNF277, THRSP, USP35, IFRD1, NDUFC2, PAK1, KCTD21, NARS2, ALG8, KCTD14, NDUFC2-KCTD14, CLNS1A,
AQP11, RSF1, SEC23A, PNN, TRAPPC6B, GAB2, KCND2, MIA2, AAMDC, GEMIN2, LINC00639, CLEC14A, SSTR1, NAA38, ANKRD7, SEM1, MIR4503, FOXA1, LOC100506136, TAC1, PON1, SGCE, PON2, SDHAF3, CASD1,
PON3, PDK4, DYNC1I1, ASB4, TFEC, TTC6, DLX6-AS1, DLX5, DLX6, TES, SLC25A13, COL1A2, PEG10, ASZ1, SLC25A21-AS1, WNT2, ST7-OT3, NKX2-1, CFTR, PAX9, CAV2, NKX2-8, CTTNBP2, MIPOL1, CAV1,
ST7-AS2, MBIP, PPP1R9A, SFTA3, ST7, ST7-OT4, ST7-AS1, SLC25A21, MET, CAPZA2, DPPA3, SNORA25, TTC38, CELSR1, CDPF1, PKDREJ, ANKRD30BP2, GTSE1, TRMU, GTSE1-DT, PPARA, CHODL, TMPRSS15, TRIM64C, FOLH1,
TRIM49B, OR4C12, OR4C13, LOC440040, ARHGEF35, OR2A14, TPK1, OR2A25, OR2F1, OR2A2, NOBOX, OR6B1, FAM181B, OR2A5, GRM8, OR2F2, OR2A12, RNU6-57P, OR2A9P, ARHGEF34P, CTAGE4, OR2A1, OR2A7, ARHGEF5, MIR548F4,
PRCP, CNTNAP2, ANKRD42, PCF11, CCDC90B, AASS, LRRN3, MIR548AQ, DLG2, TCAF1, MIR4300, RAB30, SNORA70E, MIR548I4, MIR548AR, IMMP2L, MIR5579, MIR708, DOCK4, FBXO33, LOC100288846, OR4M1, OR4Q3, MIR591, OR4K2,
OR4K5, OR4N2, OR4K1, INTS4, MIR920, LINC00477, SOX5, BCAT1, LINC02909, IRAG2, ETFRF1, DNAI7, KRAS, CDH6

Low copy number (14):
RACGAP1P1, PUS7L, IRAK4, PLEKHA8P1, TWF1, RNY5, ADAMTS20, NELL2, TMEM117, ARID2, LINC00938, DBX2, SCAF11, ANO6
